Organism: Drosophila melanogaster
Source: Alliance of Genome Resources curated wild-type expression

Genes expressed here (3):
- Galphaq (G protein alpha subunit q): (adult stage, in situ reporter) PMID:20357107
- Gr21a (Gustatory receptor 21a): (adult stage, in situ reporter) PMID:16139208; (adult stage, in situ reporter) PMID:17167414; 8 more
- Gr63a (Gustatory receptor 63a): (adult stage, in situ reporter) PMID:17360684; (adult stage, in situ reporter) PMID:17167414; 2 more

Structure: adult olfactory receptor neuron Gr21a/63a
Adult unilateral odorant receptor neuron that expresses Gr21a and Gr63a (Couto et al., 2005; Kwon et al., 2007; Kaur et al., 2019; Benton et al., 2025). It responds to CO2 levels (Suh et al., 2004; Kwon et al., 2007). Its dendrite transduces signals from antennal basiconic sensillum ab1 and sends output to antennal glomerulus V (Benton et al., 2025). It develops from an Nbb precursor (Benton et al., 2025). There are around 30-40 of these cells on each side (Grabe et al., 2016; Benton et al., 2025).
Identifier: FBbt:00067064
Synonyms: adult olfactory receptor neuron Gr21a; adult ORN Gr21a; ORN (Gr21a); ORN ab1C; ORN_V
Parent terms: is a eo neuron; is a unilateral antennal lobe receptor neuron; is a carbon dioxide sensitive neuron
